Transcription factor: HOXD1 (homeobox D1)
Species: Homo sapiens
Database: ChEA3 tissue library, fibroblast
Content: genes co-expressed with the factor in samples of this tissue

Co-expressed genes (300):
CD177, CRNN, CXCR1, RP11-807H22.6, RPTN, ALOX12B, CDHR1, FXYD4, IGLV1-36, CDSN, FA2H, KLK14, GREP1, OLFML3, SLURP1, RP11-323I15.2, FGD3, KLRG2, SCNN1B, GJB4, TSPAN15, GRHL3, HDC, TNFSF9, SPRR2E,
ENTPD8, PGLYRP2, SLC25A5P9, SBK3, PLAAT2, IRGC, AC115115.4, SLC29A4P1, AC110754.3, GOLGA2P6, IGKV3OR22-2, DUTP4, RP11-51E20.1, CENPUP2, CBX1P5, OR4K5, RP11-558F24.2, AKR1C8, RP5-964H19.2, CST8, MEP1AP4, RPL23AP22, DMRTB1, KLF8P1, PAX2,
RPL6P21, KYNUP3, BOD1L2, EPO, RP4-673D20.4, ABHD17AP6, MPO, ICOS, FCGR3B, PGAM1P11, AF165138.7, LY6G6C, KANK4, RP11-959F10.5, LMX1A, ZNF705D, SFTPC, RTEL1P1, RP11-527L4.9, VWA5B2, TECTB, AC006987.6, AC140725.8, PRR9, LCE1B,
C6orf15, PSORS1C2, RP11-69H7.2, RAET1L, RP1-131F15.2, WDFY4, ADAM20P1, FAM197Y9, CD83, GPT, SPRR1A, OTOP3, RP11-5A19.5, SIRPB3P, AC092638.2, GFRA3, AC011513.3, RPL37AP1, TUBB4A, TGM1, RPL29P2, AC007325.2, LGALS12, RP11-638L3.4, RPS6P21,
TMEM238, NUTM2G, ARTN, CACNG3, UCP1, ACTG1P16, AC013470.8, IGLV5-37, GOLGA8S, KLF15, MTND5P28, INPP5D, AC007326.1, VENTXP2, ERLIN2, SHISA6, RP11-766F14.2, CHRNA4, IL10RA, AL513122.2, RP1, SPINK13, RP1-20N18.4, NPM2, NPSR1,
CRB1, OR7E148P, AICDA, MNX1, SH2B2, ANKRD20A7P, NEU2, MAFA, VWA1, XIRP2, SUSD2, CARMIL3, FAM181B, RP11-599B13.9, KLHDC7B, RP1-20N18.10, UCN3, SSX5, CCR8, ST6GAL1, PRR15, RP11-329N22.2, GAD2, GAN, HSPA12B,
C17orf107, RP5-928E24.4, CDHR2, GDF7, NRBF2P4, SRRM3, GDF3, SPRR3, LMOD2, CDK4P1, VGLL1, LPCAT4, IRF4, SLC12A5, NTNG2, RP11-597M17.2, IFNL3P1, TSPAN32, CLDN3, PRR29, ZSWIM5, ISM2, EPPK1, LRRC63, CEACAM5,
RBMY2FP, FAM25A, PSD4, AC004019.10, RP11-350E12.5, ZNF688, TBC1D3, RP11-807H22.5, PPIAP19, TMEM163, ADCYAP1R1, OR8B5P, MST1L, USH1C, ADPRHL1, RBBP8P1, CYP4A11, MUC4, IPO8P1, EMCN, STAR, CYP3A4, LCNL1, FAM110D, WSCD2,
TBR1, RPS26P47, RIPPLY3, KRTAP4-16, TTLL9, SPNS2, NDE1P2, CTD-3214H19.4, UNC5CL, FOXI2, KRT24, KCNK10, KDM4E, APOA2, FAM135B, RASA4B, DOK4, ASGR1, SLC38A3, TRIM17, KLRK1, ARK2C, WNT9A, RP11-12A20.7, CSPG5,
LIM2, PGLYRP3, TPPP, ADAMTS18, SH3BP1, ADRB1, SLITRK3, RP1-296G17.3, ANKRD34A, CD180, CNKSR1, DLX3, MIR9-1HG, AFF2, RP11-1134I14.6, BMX, RAB15, PPP2R2C, CCDC78, ATP2B2, MYO5B, PRRT4, TG, ERBB4, AC006987.5,
MGAT3, SLITRK2, JAKMIP2, NOVA1, RP11-340M11.1, CSRP3, ZBTB7C, CICP27, IGLV8OR8-1, RP4-604G5.3, ATP8A2, FOXB1, ETV3, FAM174B, HS3ST6, RBP7, CTU1, CH507-42P11.1, AC079753.4, SHISA9, CFHR3, GRIA4, LRP4, ICA1, MOBP,
PADI6, TCHHL1, DGAT2, ANO5, EPB41L1, RND1, MAS1, SOX2, CTD-2062F14.2, KRT8, TRMT9B, MSX1, NDRG2, CCDC170, ZNF285, CLEC17A, RAB3C, SERPINE3, PCK1, IL36RN, PROSER3, TFCP2L1, PROCA1, DNAJB5P1, KDM3B
